# TP53 (tumor protein p53)

Organism: Homo sapiens
Source: ChEA3 tissue library, urinary
Content: genes co-expressed with the factor in samples of this tissue

Co-expressed genes (300):
RCC2, TIMELESS, CHAF1A, SMARCD1, LIG1, TTLL4, DHX33, LMNB1, UNG, MTA2, KHSRP, NT5DC2, CBX2, ILF3, SMARCC1, CSNK1E, ZNF74, DNMT1, RNPS1, HNRNPL, LLGL1, MCM5, HNRNPUL1, FANCG, GTF3C5,
LARP1, RMI2, IMPDH2, NCAPD2, RAD54L, NONO, MCM4, HROB, TCOF1, ZBTB12, MCM6, CNOT9, TMEM121B, USP22, NAT10, SSRP1, DTL, SPINDOC, HCFC1, IGF2BP1, ORC1, POLA2, CENPH, CDT1, ADD2,
YARS1, GATAD2A, TICRR, NUP93, PAICS, CCDC97, GINS1, FANCA, CPSF7, MAML1, RPS3, POLE, INCENP, GAREM2, MCM3, SNRPA, NUP62, PASK, RCC1, CAD, TACC3, USP39, ENTREP3, WASF1, CDC7,
GTPBP1, FOXM1, SF3A2, ARHGAP19, XPO5, PELP1, CDCA4, SF3B3, CARM1, PREP, NASP, PFAS, WDHD1, MARS1, PRCC, SAE1, KIF22, SETD1A, PARP1, MCM7, DNAAF5, TROAP, CKAP2, EDC3, CHEK1,
SNRNP200, RPA1, CABLES2, TRIM28, TRAIP, NUP160, NOLC1, CRKL, PTBP1, HIC2, SMARCB1, CDC25C, UBE2O, PIP5K1A, CDC6, AURKB, CDCA5, HMGXB4, SF3A1, APBA2, POLR3A, DHFR, CDC25A, CTB-50L17.10, KHDRBS1,
NCAPH, MSH6, RANBP3, PHGDH, SNCB, KMT5A, ARID3B, ERCC2, SET, RADIL, ZBTB39, CDK2, CCNF, ZNF689, NUP188, MCM2, CCNJ, MEN1, MRPS27, ZFP64, MYBL2, CCNB1, ATF4, BLM, STIP1,
PPP2R5D, NUSAP1, ZIC2, PPRC1, MDC1, MCM10, SULT4A1, RAD51, MAZ, ZC3H18, KDM1A, NCAPD3, MASTL, SKA3, LSM12, WDR5, KIF15, PPP1CC, VANGL2, SART3, CDCA7, DVL2, TUBB, ZNF48, ESPL1,
KIF7, ATXN2L, ZNF202, CCDC77, CENPO, HTR6, LMNB2, TEDC2, CCNB2, KIF11, TDP1, FEN1, WDR82, CAMKV, BUB1B, PSMC3IP, FOXK2, TBC1D10B, RNASEH2A, OCRL, GEMIN4, USP28, UHRF1, SIMC1, CENPV,
CKAP5, TTLL12, UBA1, TUBB2B, SUPT16H, GINS2, TOP3A, PRPF8, HNRNPAB, MSH2, RFC5, FBXO5, DPYSL5, FBL, FSD1, UCK2, RFC2, NCAPG2, SMPD4, CDC45, UBQLN4, CASC3, FANCE, HDAC2, TONSL,
SAFB, NUP205, XRCC3, QARS, DHX30, TPGS2, IPO5, FRAT2, PPM1E, AEN, ZCCHC3, RBM15B, RPS2P5, HNRNPA0, PLK1, DROSHA, RRM1, GBX1, PKMYT1, UBFD1, FANCI, DPF2, NDC80, SEPTIN3, POLE2,
CHST10, SLAIN1, PRIM1, CLNS1A, POLD1, SF3A3, GTSE1, JPH3, RFXAP, FOXRED2, HMG20A, INTS7, PCNA, WNK2, ANAPC7, GTF3C2, APEX1, EFNA3, RBBP4, KIF5A, CLSPN, RPL4, GRK6, PSRC1, PRC1,
SAAL1, MACROH2A2, MMS19, WBP11, PAQR4, NUP85, IPO9, KATNB1, SMARCA4, CCAR2, MARCKSL1, KIF2C, DLX2, DOLPP1, MTHFD1L, RBM14, TYMS, SLC10A4, SAP130, RCOR2, ROBO1, NEMP1, TCF19, CSK, NKX1-2
